Compound: acyclovir
Species: Homo sapiens
Database: DSigDB
Evidence: approved drug, ChEMBL activity

Targets (1):
- RECQL (RecQ like helicase): Potency 794.3 nM
